Curated Gene Ontology annotations of one organism (part 1 of 13)
Evidence codes: EXP inferred from experiment; IDA direct assay; IEP expression pattern; IMP mutant phenotype; ISS sequence or structural similarity; NAS non-traceable author statement; ND no data; TAS traceable author statement

'de novo' NAD+ biosynthetic process from L-tryptophan (biological process, GO:0034354)
- NADSYN1 (Glutamine-dependent NAD(+) synthetase): involved in, ISS

2-oxoglutarate metabolic process (biological process, GO:0006103)
- GOT2 (Aspartate aminotransferase, mitochondrial): involved in, ISS
- IDH2 (Isocitrate dehydrogenase [NADP], mitochondrial): involved in, ISS
- OGDH (2-oxoglutarate dehydrogenase complex component E1): involved in, ISS
- GOT1 (Aspartate aminotransferase, cytoplasmic): involved in, ISS

3'-phosphoadenosine 5'-phosphosulfate metabolic process (biological process, GO:0050427)
- SULT1C4 (Sulfotransferase 1C4): involved in, IDA PMID:31100221

7-methylguanosine mRNA capping (biological process, GO:0006370)
- RNMT (mRNA cap guanine-N(7) methyltransferase): involved in, ISS

ATP biosynthetic process (biological process, GO:0006754)
- SLC25A13 (Electrogenic aspartate/glutamate antiporter SLC25A13, mitochondrial): involved in, ISS

BMP signaling pathway (biological process, GO:0030509)
- G7PGY1 (Bone morphogenetic protein 2): involved in, ISS

C21-steroid hormone biosynthetic process (biological process, GO:0006700)
- CYP11A1 (Cholesterol side-chain cleavage enzyme, mitochondrial): involved in, ISS

COPI coating of Golgi vesicle (biological process, GO:0048205)
- ARFGAP3 (ADP-ribosylation factor GTPase-activating protein 3): involved in, ISS

CTP salvage (biological process, GO:0044211)
- UCK1 (Uridine-cytidine kinase 1): involved in, ISS

CXCL12-activated CXCR4 signaling pathway (biological process, GO:0038160)
- CXCR4 (C-X-C chemokine receptor type 4): involved in, ISS

DNA biosynthetic process (biological process, GO:0071897)
- POLL (DNA polymerase lambda): involved in, ISS

DNA damage checkpoint signaling (biological process, GO:0000077)
- UFL1 (E3 UFM1-protein ligase 1): involved in, ISS
- CEP63 (Centrosomal protein of 63 kDa): involved in, ISS

DNA damage response (biological process, GO:0006974)
- WDR48 (WD repeat-containing protein 48): involved in, ISS
- MRE11 (Double-strand break repair protein MRE11): involved in, ISS
- ALKBH8 (tRNA (carboxymethyluridine(34)-5-O)-methyltransferase ALKBH8): involved in, ISS
- FH (Fumarate hydratase, mitochondrial): involved in, ISS
- USP16 (Ubiquitin carboxyl-terminal hydrolase 16): involved in, ISS
- UFL1: involved in, ISS
- DCPH1 (Damage-control phosphatase 1): involved in, ISS
- TP53 (Cellular tumor antigen p53): involved in, ISS
- ZDHHC16 (Palmitoyltransferase ZDHHC16): involved in, ISS

DNA geometric change (biological process, GO:0032392)
- HMGB1 (High mobility group protein B1): involved in, ISS
- A0A2K5U0U5 (High mobility group protein B2): involved in, ISS

DNA repair (biological process, GO:0006281)
- ZNF668 (Zinc finger protein 668): involved in, ISS
- ERCC3 (General transcription and DNA repair factor IIH helicase/translocase subunit XPB): involved in, ISS

DNA strand resection involved in replication fork processing (biological process, GO:0110025)
- MRE11: involved in, ISS

DNA topological change (biological process, GO:0006265)
- ERCC3: involved in, ISS

DNA-templated transcription (biological process, GO:0006351)
- THAP1 (THAP domain-containing protein 1): involved in, ISS
- RFX3 (Transcription factor RFX3): involved in, ISS

DNA-templated transcription termination (biological process, GO:0006353)
- SMN1 (Survival motor neuron protein): involved in, ISS
- PRMT5 (Protein arginine N-methyltransferase 5): involved in, ISS

ERAD pathway (biological process, GO:0036503)
- HSP90B1 (Endoplasmin): involved in, ISS
- CCDC47 (PAT complex subunit CCDC47): involved in, ISS
- TOR1A (Torsin-1A): involved in, ISS

ERBB2-ERBB3 signaling pathway (biological process, GO:0038133)
- MYOC (Myocilin): involved in, ISS

ERK1 and ERK2 cascade (biological process, GO:0070371)
- Q95K97 (Fibroblast growth factor): involved in, ISS

Fc-gamma receptor signaling pathway (biological process, GO:0038094)
- FCGR3A (Low affinity immunoglobulin gamma Fc region receptor III-A): involved in, ISS

G protein-coupled acetylcholine receptor signaling pathway (biological process, GO:0007213)
- G8F3Z1 (Uncharacterized protein): involved in, ISS (occurs in pinealocyte)
- RGS8 (Regulator of G protein signaling 8): involved in, ISS

G protein-coupled glutamate receptor signaling pathway (biological process, GO:0007216)
- GRIK3 (Glutamate receptor ionotropic, kainate 3): involved in, ISS

G protein-coupled opioid receptor signaling pathway (biological process, GO:0038003)
- OPRM1 (Mu-type opioid receptor): involved in, ISS

G protein-coupled opsin signaling pathway (biological process, GO:0016056)
- RHO (Rhodopsin): involved in, ISS

G protein-coupled receptor signaling pathway (biological process, GO:0007186)
- FSHB (Follitropin subunit beta): involved in, IDA PMID:10612425; involved in, ISS
- FSHR (Follicle-stimulating hormone receptor): involved in, ISS
- CGA (Glycoprotein hormones alpha chain): involved in, IDA PMID:10612425; involved in, ISS
- RIC8A (Chaperone Ric-8A): involved in, ISS
- RHO: involved in, ISS
- GPR15 (G protein-coupled receptor 15): involved in, ISS
- HSD17B5 (NADP-dependent oxidoreductase domain-containing protein): involved in, ISS

GABA shunt (biological process, GO:0006540)
- ALDH1A1 (Aldehyde dehydrogenase 1A1): involved in, ISS

GDF15-GFRAL signaling pathway (biological process, GO:0160144)
- GDF15 (Growth/differentiation factor 15): involved in, ISS

GMP catabolic process (biological process, GO:0046038)
- HPRT1 (Hypoxanthine-guanine phosphoribosyltransferase): involved in, ISS

GPI anchor biosynthetic process (biological process, GO:0006506)
- PIGM (GPI alpha-1,4-mannosyltransferase I, catalytic subunit): involved in, ISS

GPI anchor remodelling (biological process, GO:0120574)
- MPPE1 (Metallophosphoesterase 1): involved in, ISS

GTP metabolic process (biological process, GO:0046039)
- RAN (GTP-binding nuclear protein Ran): involved in, ISS

Golgi lumen acidification (biological process, GO:0061795)
- SLC9A8 (Sodium/hydrogen exchanger 8): involved in, ISS

Golgi organization (biological process, GO:0007030)
- RAB1B (Ras-related protein Rab-1B): involved in, ISS
- RAB8A (Ras-related protein Rab-8A): involved in, ISS
- GARIN4 (Golgi-associated RAB2 interactor protein 4): involved in, ISS
- RAB2A (Ras-related protein Rab-2A): involved in, ISS

Golgi ribbon formation (biological process, GO:0090161)
- OPTN (Optineurin): involved in, ISS
- PRMT5: involved in, ISS

Golgi to lysosome transport (biological process, GO:0090160)
- CLN3 (Battenin): involved in, ISS

Golgi to plasma membrane protein transport (biological process, GO:0043001)
- PREPL (Prolyl endopeptidase-like): involved in, ISS

HRI-mediated signaling (biological process, GO:0140468)
- EIF2AK1 (Eukaryotic translation initiation factor 2-alpha kinase 1): involved in, ISS

IMP metabolic process (biological process, GO:0046040)
- HPRT1: involved in, ISS

IRES-dependent translational initiation of linear mRNA (biological process, GO:0002192)
- RBM4 (RNA-binding protein 4): involved in, ISS

L-arginine biosynthetic process (biological process, GO:0006526)
- ASL (Argininosuccinate lyase): involved in, ISS

L-arginine transmembrane transport (biological process, GO:1903826)
- CLN3: involved in, ISS

L-asparagine catabolic process (biological process, GO:0006530)
- ASRGL1 (Isoaspartyl peptidase/L-asparaginase): involved in, ISS

L-cysteine biosynthetic process (biological process, GO:0019344)
- CTH (Cystathionine gamma-lyase): involved in, ISS

L-glutamate transmembrane transport (biological process, GO:0015813)
- TTYH1 (Protein tweety homolog 1): involved in, ISS
- SLC25A13: involved in, ISS

L-glutamine transport (biological process, GO:0006868)
- SLC1A5 (Neutral amino acid transporter B(0)): involved in, ISS

L-homocysteine catabolic process (biological process, GO:0043418)
- CBS (Cystathionine beta-synthase): involved in, ISS

L-proline biosynthetic process (biological process, GO:0055129)
- PYCR3 (Pyrroline-5-carboxylate reductase 3): involved in, ISS
- PYCR2 (Pyrroline-5-carboxylate reductase 2): involved in, ISS

L-serine metabolic process (biological process, GO:0006563)
- CBS: involved in, ISS

N-glycan processing (biological process, GO:0006491)
- MGAT4A (Alpha-1,3-mannosyl-glycoprotein 4-beta-N-acetylglucosaminyltransferase A): involved in, ISS
- GANAB (Neutral alpha-glucosidase AB): involved in, ISS

N-terminal peptidyl-aspartic acid acetylation (biological process, GO:0017190)
- NAA20 (N-alpha-acetyltransferase 20): involved in, ISS

N-terminal peptidyl-glutamic acid acetylation (biological process, GO:0018002)
- NAA20: involved in, ISS

N-terminal peptidyl-glutamine acetylation (biological process, GO:0017192)
- NAA20: involved in, ISS

N-terminal protein amino acid acetylation (biological process, GO:0006474)
- NAA20: involved in, ISS
- G7PSV9 (Serotonin N-acetyltransferase): involved in, ISS

NAD-cap decapping (biological process, GO:0110155)
- NUDT12 (NAD-capped RNA hydrolase NUDT12): involved in, ISS

R-loop processing (biological process, GO:0062176)
- MRE11: involved in, ISS

RISC complex assembly (biological process, GO:0070922)
- CLP1 (Polyribonucleotide 5'-hydroxyl-kinase Clp1): involved in, ISS

RNA methylation (biological process, GO:0001510)
- HENMT1 (Small RNA 2'-O-methyltransferase): involved in, ISS

RNA polymerase I preinitiation complex assembly (biological process, GO:0001188)
- TAF1B (TATA box-binding protein-associated factor RNA polymerase I subunit B): involved in, ISS

RNA polymerase II core complex assembly (biological process, GO:1990114)
- GTF2B (Transcription initiation factor IIB): involved in, ISS

RNA polymerase II preinitiation complex assembly (biological process, GO:0051123)
- GTF2B: involved in, ISS

RNA polymerase II transcription initiation surveillance (biological process, GO:0160240)
- INTS10 (Integrator complex subunit 10): involved in, ISS
- INTS9 (Integrator complex subunit 9): involved in, ISS
- INTS12 (Integrator complex subunit 12): involved in, ISS

Rab protein signal transduction (biological process, GO:0032482)
- GDI1 (Rab GDP dissociation inhibitor alpha): involved in, ISS

Rac protein signal transduction (biological process, GO:0016601)
- G7P4P6 (Allograft inflammatory factor 1): involved in, ISS

Rap protein signal transduction (biological process, GO:0032486)
- RAP1B (Ras-related protein Rap-1b): involved in, ISS

S-adenosylmethionine biosynthetic process (biological process, GO:0006556)
- MAT2A (S-adenosylmethionine synthase isoform type-2): involved in, ISS

S-shaped body morphogenesis (biological process, GO:0072050)
- Q5ISK2 (LIM/homeobox protein Lhx1): involved in, ISS

SCF-dependent proteasomal ubiquitin-dependent protein catabolic process (biological process, GO:0031146)
- SKP1 (S-phase kinase-associated protein 1): involved in, ISS

T cell activation (biological process, GO:0042110)
- FOXP3 (Forkhead box protein P3): involved in, ISS

T cell apoptotic process (biological process, GO:0070231)
- LMBR1L (Protein LMBR1L): involved in, ISS

T cell differentiation (biological process, GO:0030217)
- CD4 (T-cell surface glycoprotein CD4): involved in, ISS PMID:1533274
- LMBR1L: involved in, ISS

T cell differentiation in thymus (biological process, GO:0033077)
- G7P9Z4 (Receptor-interacting serine/threonine-protein kinase 3): involved in, ISS
- I7GHE1 (FAS-associated death domain protein): involved in, ISS

T cell homeostasis (biological process, GO:0043029)
- G7P9Z4: involved in, ISS
- I7GHE1: involved in, ISS

T cell proliferation (biological process, GO:0042098)
- LMBR1L: involved in, ISS

T cell receptor signaling pathway (biological process, GO:0050852)
- CD3E (T-cell surface glycoprotein CD3 epsilon chain): involved in, ISS
- EIF2B3 (Translation initiation factor eIF2B subunit gamma): involved in, ISS
- EIF2B1 (Translation initiation factor eIF2B subunit alpha): involved in, ISS

T cell selection (biological process, GO:0045058)
- CD4: involved in, ISS PMID:9551897

T-helper 1 type immune response (biological process, GO:0042088)
- Mafa-DRB (Ig-like domain-containing protein): involved in, ISS
- mafa-DRB (Ig-like domain-containing protein): involved in, ISS

T-helper 17 cell lineage commitment (biological process, GO:0072540)
- IL6 (Interleukin-6): involved in, ISS

U6 2'-O-snRNA methylation (biological process, GO:1990438)
- LARP7 (La-related protein 7): involved in, ISS

UDP-N-acetylgalactosamine metabolic process (biological process, GO:0019276)
- Q9N011 (Hexosyltransferase): involved in, ISS

UDP-glucuronate metabolic process (biological process, GO:0046398)
- Q9N011: involved in, ISS

UMP salvage (biological process, GO:0044206)
- UCK1: involved in, ISS

[2Fe-2S] cluster assembly (biological process, GO:0044571)
- FXN (Frataxin, mitochondrial): involved in, ISS

[4Fe-4S] cluster assembly (biological process, GO:0044572)
- FXN: involved in, ISS

abducens nerve formation (biological process, GO:0021599)
- MAFB (Transcription factor MafB): involved in, ISS

absorption of visible light (biological process, GO:0016038)
- G7PIM7 (Rhodopsin): involved in, ISS
- RHO: involved in, ISS

acrosome assembly (biological process, GO:0001675)
- ACTL7A (Actin-like protein 7A): involved in, ISS
- RFX2 (DNA-binding protein RFX2): involved in, ISS
- SPINK2 (Serine protease inhibitor Kazal-type 2): involved in, ISS
- CCDC38 (Coiled-coil domain-containing protein 38): involved in, ISS
- SLC9A8: involved in, ISS

actin cytoskeleton organization (biological process, GO:0030036)
- SPIRE1 (Protein spire homolog 1): involved in, ISS

actin filament bundle assembly (biological process, GO:0051017)
- G7P4P6: involved in, ISS

actin filament organization (biological process, GO:0007015)
- CDC42 (Cell division control protein 42 homolog): involved in, ISS
- CFL1 (Cofilin-1): involved in, ISS
- ARHGAP12 (Rho GTPase-activating protein 12): involved in, ISS

actin filament polymerization (biological process, GO:0030041)
- G7P4P6: involved in, ISS

activation of innate immune response (biological process, GO:0002218)
- TRIM5 (Tripartite motif-containing protein 5): involved in, ISS
- HSP90AA1 (Heat shock protein HSP 90-alpha): involved in, ISS

activation of protein kinase B activity (biological process, GO:0032148)
- MT3 (Metallothionein-3): involved in, ISS

activation of protein kinase activity (biological process, GO:0032147)
- STRADA (STE20-related kinase adapter protein alpha): involved in, ISS

acylglycerol catabolic process (biological process, GO:0046464)
- ABHD12 (Lysophosphatidylserine lipase ABHD12): involved in, ISS
- ABHD2 (Monoacylglycerol lipase ABHD2): involved in, ISS

adenosine metabolic process (biological process, GO:0046085)
- G7NXZ7 (acid phosphatase): involved in, ISS

adenylate cyclase-activating G protein-coupled bile acid receptor signaling pathway (biological process, GO:0038184)
- MRGPRE (Mas-related G protein-coupled receptor member E): involved in, ISS

adenylate cyclase-activating G protein-coupled receptor signaling pathway (biological process, GO:0007189)
- FFAR4 (Free fatty acid receptor 4): involved in, ISS

adenylate cyclase-inhibiting G protein-coupled acetylcholine receptor signaling pathway (biological process, GO:0007197)
- OPRM1: involved in, ISS

adenylate cyclase-inhibiting G protein-coupled glutamate receptor signaling pathway (biological process, GO:0007196)
- GRM4 (Metabotropic glutamate receptor 4): involved in, ISS

adenylate cyclase-inhibiting G protein-coupled receptor signaling pathway (biological process, GO:0007193)
- P2RY12 (P2Y purinoceptor 12): involved in, ISS
- MRGPRX2 (Mas-related G protein-coupled receptor member X2): involved in, ISS
- MRGPRD (Mas-related G protein-coupled receptor member D): involved in, ISS
- CXCR4: involved in, ISS
- OPRM1: involved in, ISS

adenylate cyclase-modulating G protein-coupled receptor signaling pathway (biological process, GO:0007188)
- Q95J39 (Prostaglandin E2 receptor EP4 subtype): involved in, ISS

adherens junction assembly (biological process, GO:0034333)
- Q4R3D3 (Testis cDNA clone: QtsA-17763, similar to human catenin (cadherin-associated protein), beta 1, 88kDa(CTNNB1)): involved in, ISS

adult behavior (biological process, GO:0030534)
- SEPTIN5 (Septin-5): involved in, ISS

adult locomotory behavior (biological process, GO:0008344)
- APP (Amyloid-beta precursor protein): involved in, ISS

aerobic respiration (biological process, GO:0009060)
- MDH2 (Malate dehydrogenase, mitochondrial): involved in, ISS

alpha-ketoglutarate transport (biological process, GO:0015742)
- SLC22A6 (Solute carrier family 22 member 6): involved in, ISS

alternative mRNA splicing, via spliceosome (biological process, GO:0000380)
- DDX5 (Probable ATP-dependent RNA helicase DDX5): involved in, ISS

amelogenesis (biological process, GO:0097186)
- RELT (Tumor necrosis factor receptor superfamily member 19L): involved in, ISS

ammonium transmembrane transport (biological process, GO:0072488)
- Rh50 (Ammonium transporter Rh type A): involved in, ISS

amyloid fibril formation (biological process, GO:1990000)
- G7P9Z4: involved in, ISS (happens during necroptotic process)

amyloid precursor protein catabolic process (biological process, GO:0042987)
- CLN3: involved in, ISS

amyloid precursor protein metabolic process (biological process, GO:0042982)
- NSG1 (Neuronal vesicle trafficking-associated protein 1): involved in, ISS
- PSEN1 (Presenilin-1): involved in, ISS

amyloid-beta formation (biological process, GO:0034205)
- PSEN1: involved in, ISS

amyloid-beta metabolic process (biological process, GO:0050435)
- G7NZK8 (Neprilysin): involved in, ISS

anaphase-promoting complex-dependent catabolic process (biological process, GO:0031145)
- UBE2C (Ubiquitin-conjugating enzyme E2 C): involved in, ISS

anatomical structure formation involved in morphogenesis (biological process, GO:0048646)
- Q5ISK2: involved in, ISS

anatomical structure morphogenesis (biological process, GO:0009653)
- Q5ISK2: involved in, ISS

androgen receptor signaling pathway (biological process, GO:0030521)
- DDX5: involved in, ISS
- AR (Androgen receptor): involved in, ISS

angiogenesis (biological process, GO:0001525)
- GPR15: involved in, ISS

anterior/posterior axis specification (biological process, GO:0009948)
- Q5ISK2: involved in, ISS

anterior/posterior pattern specification (biological process, GO:0009952)
- Q5ISK2: involved in, ISS

anterograde axonal transport (biological process, GO:0008089)
- BLOC1S2 (Biogenesis of lysosome-related organelles complex 1 subunit 2): involved in, ISS

anterograde synaptic vesicle transport (biological process, GO:0048490)
- BLOC1S2: involved in, ISS

antibiotic metabolic process (biological process, GO:0016999)
- G7PZZ9 (Dipeptidase): involved in, ISS

antibody-dependent cellular cytotoxicity (biological process, GO:0001788)
- FCGR3A: involved in, ISS

antigen processing and presentation following phagocytosis (biological process, GO:0002747)
- ARL8B (ADP-ribosylation factor-like protein 8B): involved in, ISS

antigen processing and presentation of exogenous peptide antigen via MHC class II (biological process, GO:0019886)
- LGMN (Legumain): involved in, ISS

antigen processing and presentation of polysaccharide antigen via MHC class II (biological process, GO:0002505)
- ARL8B: involved in, ISS

antiviral innate immune response (biological process, GO:0140374)
- SERINC5 (Serine incorporator 5): involved in, ISS

apoptotic process (biological process, GO:0006915)
- NSG1: involved in, ISS
- ERCC3: involved in, ISS
- I7GIH6 (Caspase-8): involved in, ISS
- I7GHE1: involved in, ISS

arachidonate metabolic process (biological process, GO:0019369)
- CYP4F45 (Cytochrome P450 4F45): involved in, ISS

asparaginyl-tRNA aminoacylation (biological process, GO:0006421)
- NARS1 (Asparagine--tRNA ligase, cytoplasmic): involved in, ISS

aspartate metabolic process (biological process, GO:0006531)
- GOT2: involved in, ISS
- GOT1: involved in, ISS

aspartate transmembrane transport (biological process, GO:0015810)
- SLC25A13: involved in, ISS

attachment of mitotic spindle microtubules to kinetochore (biological process, GO:0051315)
- KIF2C (Kinesin-like protein KIF2C): involved in, ISS
- NDC80 (Kinetochore protein NDC80 homolog): involved in, ISS
- SKA2 (SKA complex subunit 2): involved in, ISS

auditory receptor cell stereocilium organization (biological process, GO:0060088)
- SOD1 (Superoxide dismutase [Cu-Zn]): involved in, ISS

autophagosome-lysosome fusion (biological process, GO:0061909)
- ARL8B: involved in, ISS
- RAB2A: involved in, ISS
- CLN3: involved in, ISS

axo-dendritic transport (biological process, GO:0008088)
- APP: involved in, ISS

axon guidance (biological process, GO:0007411)
- TUBB3 (Tubulin beta-3 chain): involved in, ISS

axon midline choice point recognition (biological process, GO:0016199)
- APP: involved in, ISS

axonemal central apparatus assembly (biological process, GO:1904158)
- CFAP91 (Cilia- and flagella-associated protein 91): involved in, ISS

axonemal dynein complex assembly (biological process, GO:0070286)
- DNAAF3 (Dynein axonemal assembly factor 3): involved in, ISS
- DRC1 (Dynein regulatory complex protein 1): involved in, ISS
- TTC12 (Tetratricopeptide repeat protein 12): involved in, ISS

axoneme assembly (biological process, GO:0035082)
- IFT56 (Intraflagellar transport protein 56): involved in, ISS
- CFAP206 (Cilia- and flagella-associated protein 206): involved in, ISS

axonogenesis (biological process, GO:0007409)
- ATL1 (Atlastin-1): involved in, ISS
- APP: involved in, ISS
- RAB8A: involved in, ISS
- CCK (Cholecystokinin): involved in, ISS PMID:15152034

base-excision repair, gap-filling (biological process, GO:0006287)
- POLL: involved in, ISS

beta-alanine transport (biological process, GO:0001762)
- SLC32A1 (Vesicular inhibitory amino acid transporter): involved in, ISS

bicarbonate transport (biological process, GO:0015701)
- CFTR (Cystic fibrosis transmembrane conductance regulator): involved in, ISS

bicellular tight junction assembly (biological process, GO:0070830)
- SLC39A9 (Zinc transporter ZIP9): involved in, ISS

bile acid metabolic process (biological process, GO:0008206)
- AKR1C1 (Aldo-keto reductase family 1 member C1): involved in, ISS

bile acid secretion (biological process, GO:0032782)
- NHERF1 (Na(+)/H(+) exchange regulatory cofactor NHE-RF1): involved in, ISS

binding of sperm to zona pellucida (biological process, GO:0007339)
- PRSS37 (Probable inactive serine protease 37): involved in, ISS

biological_process (biological process, GO:0008150)
- QtsA-12155 (Uncharacterized protein C6orf163 homolog): involved in, ND
- Q8HXC0 (Uncharacterized protein): involved in, ND

blastocyst development (biological process, GO:0001824)
- HORMAD1 (HORMA domain-containing protein 1): involved in, ISS

bone development (biological process, GO:0060348)
- MYOC: involved in, ISS
- GJA1 (Gap junction alpha-1 protein): involved in, ISS

bone remodeling (biological process, GO:0046849)
- GJA1: involved in, ISS
- EPHA2 (Ephrin type-A receptor 2): involved in, ISS

bone resorption (biological process, GO:0045453)
- TPP1 (Tripeptidyl-peptidase 1): involved in, ISS PMID:14609438

box C/D sno(s)RNA 3'-end processing (biological process, GO:0000494)
- LARP7: involved in, ISS

brain development (biological process, GO:0007420)
- BGLAP (Osteocalcin): involved in, ISS
- TMX2 (Thioredoxin-related transmembrane protein 2): involved in, ISS
- CDK5RAP2 (CDK5 regulatory subunit-associated protein 2): involved in, ISS
- UFM1 (Ubiquitin-fold modifier 1): involved in, ISS

branched-chain alpha-keto acid decarboxylation to branched-chain acyl-CoA (biological process, GO:0120552)
- BCKDHA (2-oxoisovalerate dehydrogenase subunit alpha, mitochondrial): involved in, ISS

branching involved in mammary gland duct morphogenesis (biological process, GO:0060444)
- EPHA2: involved in, ISS

branching morphogenesis of an epithelial tube (biological process, GO:0048754)
- Q95K97: involved in, ISS

brown fat cell differentiation (biological process, GO:0050873)
- FFAR4: involved in, ISS

cAMP metabolic process (biological process, GO:0046058)
- EPHA2: involved in, ISS

calcium import into the mitochondrion (biological process, GO:0036444)
- MICU1 (Calcium uptake protein 1, mitochondrial): involved in, ISS

calcium ion export (biological process, GO:1901660)
- MCOLN1 (Mucolipin-1): involved in, ISS

calcium ion import (biological process, GO:0070509)
- MICU1: involved in, ISS

calcium ion regulated lysosome exocytosis (biological process, GO:1990927)
- ARL8B: involved in, ISS

calcium ion transport (biological process, GO:0006816)
- Q4R8B2 (Calcium-transporting ATPase): involved in, ISS

calcium-dependent self proteolysis (biological process, GO:1990092)
- CAPN3 (Calpain-3): involved in, ISS

calcium-mediated signaling (biological process, GO:0019722)
- FCGR3A: involved in, ISS
- DEFB1 (Beta-defensin 1): involved in, ISS
- EDNRB (Endothelin receptor type B): involved in, ISS

canonical Wnt signaling pathway (biological process, GO:0060070)
- Q4R3D3: involved in, ISS

canonical glycolysis (biological process, GO:0061621)
- ENO1 (Alpha-enolase): involved in, ISS

cap-dependent translational initiation (biological process, GO:0002191)
- EIF3D (Eukaryotic translation initiation factor 3 subunit D): involved in, ISS

cap-independent translational initiation (biological process, GO:0002190)
- RBM4: involved in, ISS

carbohydrate metabolic process (biological process, GO:0005975)
- CS (Citrate synthase, mitochondrial): involved in, ISS

carbohydrate phosphorylation (biological process, GO:0046835)
- POMK (Protein O-mannose kinase): involved in, ISS

cardiac epithelial to mesenchymal transition (biological process, GO:0060317)
- Q4R461 (Transforming growth factor beta-2 proprotein): involved in, ISS
- G7PGY1: involved in, ISS

cardiac muscle cell differentiation (biological process, GO:0055007)
- SIRT6 (NAD-dependent protein deacylase sirtuin-6): involved in, ISS

cardiac muscle cell proliferation (biological process, GO:0060038)
- Q4R461: involved in, ISS

cardioblast differentiation (biological process, GO:0010002)
- Q4R461: involved in, ISS

cardiocyte differentiation (biological process, GO:0035051)
- G7PGY1: involved in, ISS

carnitine biosynthetic process (biological process, GO:0045329)
- BBH (gamma-butyrobetaine dioxygenase): involved in, ISS

carnitine metabolic process (biological process, GO:0009437)
- CPT2 (Carnitine O-palmitoyltransferase 2, mitochondrial): involved in, ISS

carnitine transmembrane transport (biological process, GO:1902603)
- SLC25A20 (Mitochondrial carnitine/acylcarnitine carrier protein): involved in, ISS

carotene catabolic process (biological process, GO:0016121)
- BCO2 (Carotenoid-cleaving dioxygenase, mitochondrial): involved in, ISS

carotene metabolic process (biological process, GO:0016119)
- BCO2: involved in, ISS

cartilage development (biological process, GO:0051216)
- G7NXS8 (Hyaluronidase): involved in, ISS

caveolin-mediated endocytosis (biological process, GO:0072584)
- MLC1 (Membrane protein MLC1): involved in, ISS

cell adhesion (biological process, GO:0007155)
- Q4R8E5 (Angiogenic factor with G patch and FHA domains 1): involved in, ISS
- Q4R3D3: involved in, ISS
- TOR1A: involved in, ISS

cell chemotaxis (biological process, GO:0060326)
- EPHA2: involved in, ISS

cell cycle switching, mitotic to meiotic cell cycle (biological process, GO:0051728)
- RBM46 (Probable RNA-binding protein 46): involved in, ISS

cell division (biological process, GO:0051301)
- GNAI2 (Guanine nucleotide-binding protein G(i) subunit alpha-2): involved in, ISS

cell junction assembly (biological process, GO:0034329)
- CAPZA1 (F-actin-capping protein subunit alpha-1): involved in, ISS

cell migration (biological process, GO:0016477)
- G7P639 (Aminopeptidase): involved in, ISS
- PRSS37: involved in, ISS
- Q4R461: involved in, ISS
- MRGPRX2: involved in, ISS
- SPDL1 (Protein Spindly): involved in, ISS
- NARS1: involved in, ISS
- EPHA2: involved in, ISS

cell morphogenesis (biological process, GO:0000902)
- Q4R461: involved in, ISS

cell motility (biological process, GO:0048870)
- EPHA2: involved in, ISS

cell population proliferation (biological process, GO:0008283)
- YPEL5 (Protein yippee-like 5): involved in, ISS
- G7P639: involved in, ISS

cell surface receptor signaling pathway (biological process, GO:0007166)
- CD3G (T-cell surface glycoprotein CD3 gamma chain): involved in, ISS
- RTN4R (Reticulon-4 receptor): involved in, ISS

cell-cell adhesion mediated by cadherin (biological process, GO:0044331)
- Q4R3D3: involved in, ISS

cell-cell junction organization (biological process, GO:0045216)
- G7PB17 (Transforming growth factor beta): involved in, ISS
- Q4R461: involved in, ISS

cell-cell signaling (biological process, GO:0007267)
- Q5ISK2: involved in, ISS

cellular detoxification (biological process, GO:1990748)
- MT3: involved in, ISS

cellular detoxification of aldehyde (biological process, GO:0110095)
- ALDH1A1: involved in, ISS

cellular heat acclimation (biological process, GO:0070370)
- RBBP7 (Histone-binding protein RBBP7): involved in, ISS

cellular oxidant detoxification (biological process, GO:0098869)
- SESN1 (Sestrin-1): involved in, ISS

cellular respiration (biological process, GO:0045333)
- SLC25A13: involved in, ISS

cellular response to UV-A (biological process, GO:0071492)
- G7NZK8: involved in, ISS

cellular response to UV-B (biological process, GO:0071493)
- G7NXS8: involved in, ISS
- G7NZK8: involved in, ISS

cellular response to amino acid starvation (biological process, GO:0034198)
- SESN1: involved in, ISS

cellular response to amino acid stimulus (biological process, GO:0071230)
- CAPN2 (Calpain-2 catalytic subunit): involved in, ISS

cellular response to cAMP (biological process, GO:0071320)
- CFTR: involved in, ISS
- RAP1B: involved in, ISS
- G7PSV9: involved in, ISS

cellular response to calcium ion (biological process, GO:0071277)
- CAPN3: involved in, ISS
- MCOLN1: involved in, ISS
- HSD17B5: involved in, ISS

cellular response to caloric restriction (biological process, GO:0061433)
- SIRT2 (NAD-dependent protein deacetylase sirtuin-2): involved in, ISS

Organism: Macaca fascicularis
